Organism: Mus musculus
Source: Mouse Genome Informatics, Mammalian Phenotype annotations of single-gene genotypes

Genes whose perturbation gives this phenotype (5):
- Marveld2 (MARVEL (membrane-associating) domain containing 2): Marveld2<tm1.1Sria>/Marveld2<tm1.1Sria> PMID:23979167
- Igf1 (insulin-like growth factor 1): Igf1<tm1Arge>/Igf1<tm1Arge> PMID:16420467
- Emx2 (empty spiracles homeobox 2): Emx2<Pdo>/Emx2<+>
- Atp2b2 (ATPase, Ca++ transporting, plasma membrane 2): Atp2b2<Tmy>/Atp2b2<+>
- Lmx1a (LIM homeobox transcription factor 1 alpha): Lmx1a<dr-10J>/Lmx1a<dr-10J>

Phenotype: syndromic hearing loss
a form of progressive hearing loss that is usually associated with malformations of the external ear and other inherited signs and symptoms
Identifier: MP:0004750
Parent terms: is a syndromic hearing impairment
